Gene set: PHF6
Species: Homo sapiens
Database: Harmonizome dataset Pathway Commons Protein-Protein Interactions
Description: PHD finger protein 6. This gene is a member of the plant homeodomain (PHD)-like finger (PHF) family. It encodes a protein with two PHD-type zinc finger domains, indicating a potential role in transcriptional regulation, that localizes to the nucleolus. Mutations affecting the coding region of this gene or the splicing of the transcript have been associated with Borjeson-Forssman-Lehmann syndrome (BFLS), a disorder characterized by mental retardation, epilepsy, hypogonadism, hypometabolism, obesity, swelling of subcutaneous tissue of the face, narrow palpebral fissures, and large ears. Alternate splicing results in multiple transcript variants, encoding different isoforms. [provided by RefSeq, Jun 2010] (NCBI Entrez Gene Database, 84295)
Link: http://www.ncbi.nlm.nih.gov/gene/84295
Set type: interacting protein
Association: protein-protein associations from low-throughput or high-throughput protein-protein interaction data
Measurement: association by data aggregation

Genes (334):
TBL2, IMMT, AP4B1, GFPT1, TDG, USP36, TAF2, PALD1, RPS27L, EXOSC1, NEDD8, HDGF, TNS2, ZBTB18, H3-3A, PTBP1, CSNK1E, QPCTL, FOXC2, ZC3H18, GTF3C4, SHANK2, ETV6, FLNA, PSMC1,
RPS16, HNRNPC, DDX47, RPL26L1, MAP1A, SACS, MFHAS1, PHF20, ZNF318, LGALS7B, ZFHX3, ERP44, ABCB1, OTUD4, NAV3, UQCRFS1, C4A, PPP2CA, NCOR1, SQOR, FZD10, PLEKHH1, TRABD2A, MUC3A, RPRD2,
MIB1, PDS5B, KANK2, PPA2, NRDC, TRPM1, ZNF703, DPM1, ADNP, MRTFA, KALRN, SUCLG2, KLF10, PITX2, H2BC14, TNR, RAG1, SIPA1L3, RUNX1, NRF1, AJAP1, TUFM, LOX, PML, INSM1,
ADAMTS20, SLC25A10, FRMPD4, RPS2, PREX2, YAF2, SERPINH1, RRP1B, BPTF, ACTC1, DENND6B, TENM2, DDX51, SAMD9L, FAM117B, BMI1, CDV3, SNRPD2, YTHDC2, CYP2U1, SMTN, RALGAPA1, GSK3B, BICRA, CAVIN3,
BRWD1, CDK2, CFL1, AIFM2, SEC11C, PKM, RPS21, GEMIN5, IL1B, ABCA9, LYAR, NOMO2, ZNF740, CSNK1A1, EHHADH, SDHA, XYLT1, CACNA1G, ACACA, LUZP1, TXN, CALCOCO2, H1-1, SETX, SBNO2,
HK1, SNRPF, DNAJB12, MATN4, NFIL3, CEP55, NPC1L1, ALPK3, CDK5RAP2, SPATA31H1, SUMO1, FERMT3, SMARCA5, TUBB6, ETV3, SDF4, PDLIM4, EP400, ZNF586, LIMS1, LBX2, BRD10, MAP7D1, TNFRSF18, GPR158,
GABRR1, ATP5PO, FRMD6, PPP2R3B, CLEC11A, TUBA4A, POP4, IGF2BP2, PLOD2, ZNF106, ABCA1, UBC, USP48, HIRA, DENND3, CTBP1, SH3RF1, PFDN2, RBM10, MAX, DIP2B, HOXA10, PRG4, TRRAP, PDHA2,
FANCM, CTR9, OBSCN, DACT1, CEP170, TUBB3, SMYD4, RAD50, TPP1, POLG, DHX58, AXIN1, KIF20B, RPP30, PSMA3, DYNC1LI1, RRM1, CENPV, TMEM131L, CBFB, MCM4, PCBP2, MAP3K5, H2AZ1, NUP98,
TRAP1, AMER1, MYO1D, POLR3A, SYNE1, TMPRSS11A, ATP6V1D, MAP3K7, CROCC, LCN12, FASTKD1, FOSL2, BUB1, RIMS2, ZZEF1, CHAF1B, SHE, CSMD2, FAF2, WIPF1, CCM2L, ATM, DDX24, UBA1, EPC1,
MAP3K1, CNOT11, RUNX2, DYNLRB1, ELFN1, RAB11FIP5, IL16, FN1, MRPL14, ITGAL, H2AC4, CLSTN1, HOXB5, PSMD6, ABRA, ZBTB40, MIDEAS, PADI2, SNX19, RBFA, MAST4, RBM39, NPR1, AGK, CPSF2,
CYBA, MYO18A, MCF2L2, RANBP2, MUC5AC, KCNG3, MRGBP, PRR11, ZC3H7B, HECW2, ARFGAP1, CUL3, MYC, UBA52, PRRC2A, SMC6, TNPO1, DNAH8, LGALS1, AGPAT1, JUN, AHNAK, CKAP4, HCFC2, TRAK1,
HSPB1, ZNF541, UBTF, CDC42EP1, KIF12, KARS1, CSF1, ANLN, USP9X, CALD1, MAGI1, FZR1, PGD, ST6GALNAC6, APC, HSD17B4, ZNF354B, RFX7, LRP1B, PRKAR1B, PPIP5K2, HADHB, PLA2G4A, CFAP91, TPH1,
ATP5F1C, DUSP15, CTNNB1, ERBIN, MED12L, PSMD2, XKRX, RBFOX2, TEX2, ARID5B, KIAA0319, SUCLG1, MCTP2, ACACB, ARG1, DLG1, MAGEB10, USP10, OPHN1, SGO2, AHNAK2, CNTN5, CAND1, ARID4B, CNOT4,
NAIP, NPTX2, DIRAS2, MTRF1, CDC26, NCOR2, WDFY3, BAHCC1, KMT2A
